NR2F1
Homo sapiens, miEAA, NPInter mature

microRNAs (2):
- hsa-miR-181b-3p
- hsa-miR-149-3p
